Organism: Candida albicans SC5314
Source: Gene Ontology annotations
Aspect: cellular component
Evidence codes: IBA biological aspect of ancestor; IEA electronic annotation

Genes annotated directly (2):
- CAALFM_C104200CA (nucleoporin): located in, IEA
- CAALFM_C304130WA (uncharacterized protein): is active in, IBA

Further genes annotated to more specific terms (16):
- CHO2 (phosphatidylethanolamine N-methyltransferase)
- OSH3 (oxysterol-binding protein related protein)
- ARE2 (sterol acyltransferase)
- CAALFM_C600890WA (uncharacterized protein)
- TCB1
- ICE2
- ERG11 (sterol 14-demethylase)
- CAALFM_C107440WA (uncharacterized protein)
- OLE1 (stearoyl-CoA 9-desaturase)
- SFH5 (Sfh5p)
- LRO1 (phospholipid:diacylglycerol acyltransferase)
- TCB3
- KAR2 (Hsp70 family ATPase)
- IST2 (Ist2p)
- OBPA (oxysterol-binding protein related protein)
- CAALFM_C208160CA (uncharacterized protein)

GO term: endoplasmic reticulum tubular network
A subcompartment of the endoplasmic reticulum consisting of tubules having membranes with high curvature in cross-section.
Identifier: GO:0071782
Synonyms: ER tubular network
Parent terms: is a endoplasmic reticulum subcompartment
Child terms with annotated genes: cortical endoplasmic reticulum (17)
